Organism: Homo sapiens
Source: DSigDB
Evidence: PubChem bioassay activity

Targets (1):
- SLK (STE20 like kinase)

Compound: Aminopurvalanol
